Gene set: Cryptorchidism
Species: Homo sapiens
Database: Enrichr library PhenGenI Association 2021
Set type: genes mapped to variants associated with a trait
Resource: https://www.ncbi.nlm.nih.gov/gap/phegeni

Genes (109):
- AGAP7P (ArfGAP with GTPase domain, ankyrin repeat and PH domain 7, pseudogene)
- AGMO (alkylglycerol monooxygenase)
- ANKRD34C-AS1 (ANKRD34C antisense RNA 1)
- ANTXR2 (ANTXR cell adhesion molecule 2)
- ANTXRLP1 (ANTXR like pseudogene 1)
- ARHGEF3 (Rho guanine nucleotide exchange factor 3)
- AUTS2 (activator of transcription and developmental regulator AUTS2)
- BMP2 (bone morphogenetic protein 2)
- BRINP3 (BMP/retinoic acid inducible neural specific 3)
- CADM1 (cell adhesion molecule 1)
- CCDC140 (CCDC140 long non-coding RNA)
- COQ10BP2 (coenzyme Q10B pseudogene 2)
- CTNNA3 (catenin alpha 3)
- DBIP3 (DBI pseudogene 3)
- DCP2 (decapping mRNA 2)
- DCTD (dCMP deaminase)
- DDHD1 (DDHD domain containing 1)
- DDR1 (discoidin domain receptor tyrosine kinase 1)
- DIRAS2 (DIRAS family GTPase 2)
- DLGAP1 (DLG associated protein 1)
- DYRK1A (dual specificity tyrosine phosphorylation regulated kinase 1A)
- EIF4BP4 (eukaryotic translation initiation factor 4B pseudogene 4)
- FAR2 (fatty acyl-CoA reductase 2)
- FER (FER tyrosine kinase)
- FLJ39095 (uncharacterized LOC400812)
- FMN1 (formin 1)
- GLIS3 (GLIS family zinc finger 3)
- GOT2P1 (GOT2 pseudogene 1)
- GREM1 (gremlin 1, DAN family BMP antagonist)
- GUCY1A1 (guanylate cyclase 1 soluble subunit alpha 1)
- HNRNPA1P4 (heterogeneous nuclear ribonucleoprotein A1 pseudogene 4)
- HSPD1P9 (heat shock protein family D (Hsp60) member 1 pseudogene 9)
- IMMP2L (inner mitochondrial membrane peptidase subunit 2)
- IQCE (IQ motif containing E)
- IRX2 (iroquois homeobox 2)
- IRX4-DT (IRX4 divergent transcript)
- KDM4C (lysine demethylase 4C)
- KIF5B (kinesin family member 5B)
- KRTAP10-8 (keratin associated protein 10-8)
- LINC00917 (long independently transcribed non-coding RNA 917)
- LINC01081 (long independently transcribed non-coding RNA 1081)
- LINC01111 (long independently transcribed non-coding RNA 1111)
- LOC101927286
- LOC102724819
- LOC643542
- LRRC4C (leucine rich repeat containing 4C)
- LYZL4 (lysozyme like 4)
- MCPH1 (microcephalin 1)
- MIR1305 (microRNA 1305)
- MIR3654 (microRNA 3654)
- MIR4268 (microRNA 4268)
- MIR4302 (microRNA 4302)
- MIR8062 (microRNA 8062)
- MSRA (methionine sulfoxide reductase A)
- MYO10 (myosin X)
- MYO18B (myosin XVIIIB)
- NAV2 (neuron navigator 2)
- NCALD (neurocalcin delta)
- NFIA (nuclear factor I A)
- NT5DC2 (5'-nucleotidase domain containing 2)
- OR7E109P (olfactory receptor family 7 subfamily E member 109 pseudogene)
- PHF2 (PHD finger protein 2)
- PLCB4 (phospholipase C beta 4)
- PRKCE (protein kinase C epsilon)
- PTPRD (protein tyrosine phosphatase receptor type D)
- RAD51B (RAD51 paralog B)
- RALYL (RALY RNA binding protein like)
- RNA5SP231 (RNA, 5S ribosomal pseudogene 231)
- RNA5SP73 (RNA, 5S ribosomal pseudogene 73)
- RNF19BPY (ring finger protein 19B pseudogene Y-linked)
- RNU105B (RNA, U105B small nucleolar)
- RNU7-51P (RNA, U7 small nuclear 51 pseudogene)
- RPL23AP54 (ribosomal protein L23a pseudogene 54)
- RPL23P4 (ribosomal protein L23 pseudogene 4)
- RPL29P27 (ribosomal protein L29 pseudogene 27)
- RPS27AP11 (RPS27A pseudogene 11)
- RPS3AP46 (RPS3A pseudogene 46)
- RPS4XP11 (ribosomal protein S4X pseudogene 11)
- RPSAP20 (ribosomal protein SA pseudogene 20)
- SEMA4D (semaphorin 4D)
- SGPP2 (sphingosine-1-phosphate phosphatase 2)
- SH3RF3 (SH3 domain containing ring finger 3)
- SLC25A17 (solute carrier family 25 member 17)
- SLC35F3 (solute carrier family 35 member F3)
- SMIM21 (small integral membrane protein 21)
- SNORD3P3 (small nucleolar RNA, C/D box 3 pseudogene 3)
- SNTG1 (syntrophin gamma 1)
- SOCS5P5 (suppressor of cytokine signaling 5 pseudogene 5)
- SRL (sarcalumenin)
- ST13P7 (ST13, Hsp70 interacting protein pseudogene 7)
- TASOR (transcription activation suppressor)
- TDGP1 (thymine-DNA glycosylase pseudogene 1)
- TENM2 (teneurin transmembrane protein 2)
- TGFBR3 (transforming growth factor beta receptor 3)
- TMEM178B (transmembrane protein 178B)
- TOR1AIP2 (torsin 1A interacting protein 2)
- TRPC4 (transient receptor potential cation channel subfamily C member 4)
- TSHZ1 (teashirt zinc finger homeobox 1)
- TSPAN15 (tetraspanin 15)
- TSPEAR (thrombospondin type laminin G domain and EAR repeats)
- TTYH3 (tweety family member 3)
- UBE2V1P3 (UBE2V1 pseudogene 3)
- UNC13C (unc-13 homolog C)
- UQCC5 (ubiquinol-cytochrome c reductase complex assembly factor 5)
- USP12PY (USP12 pseudogene Y-linked)
- VCAN (versican)
- WDR72 (WD repeat domain 72)
- ZNF669 (zinc finger protein 669)
- ZNF680 (zinc finger protein 680)
